# response to carbon dioxide

Organism: Drosophila melanogaster
Source: Gene Ontology annotations
Aspect: biological process
Evidence codes: IGI genetic interaction; IMP mutant phenotype

Any process that results in a change in state or activity of a cell or an organism (in terms of movement, secretion, enzyme production, gene expression, etc.) as a result of a carbon dioxide (CO2) stimulus.

Genes annotated directly (2):
- Gr63a (Gustatory receptor 63a): involved in, IGI with Gr21a PMID:17167414; IMP PMID:17167414; IGI with Gr21a PMID:17360684
- Gr21a (Gustatory receptor 21a): involved in, IGI with Gr63a PMID:17167414; IGI with Gr63a PMID:17360684

Further genes annotated to more specific terms (4):
PRL-1, Galphaq, uex, Ggamma30A

Identifier: GO:0010037
Parent terms: is a response to oxygen-containing compound
Child terms with annotated genes: cellular response to carbon dioxide (4)
